GO term: negative regulation of mitotic cell cycle
Species: Caenorhabditis elegans
Database: Gene Ontology annotations
Description: Any process that stops, prevents or reduces the rate or extent of progression through the mitotic cell cycle.
Identifier: GO:0045930
Synonyms: down regulation of progression through mitotic cell cycle; down-regulation of progression through mitotic cell cycle; downregulation of progression through mitotic cell cycle; negative regulation of mitotic cell cycle progression; negative regulation of progression through mitotic cell cycle
Parent terms: is a regulation of mitotic cell cycle; is a negative regulation of cell cycle
Regulates: negatively regulates mitotic cell cycle
Child terms with annotated genes: mitotic cell cycle checkpoint signaling (29); negative regulation of mitotic nuclear division (8); cell cycle switching, mitotic to meiotic cell cycle (5); negative regulation of mitotic cell cycle phase transition (28)
Aspect: biological process
Evidence codes: IGI genetic interaction; IMP mutant phenotype

Genes annotated directly (2):
- cul-1 (Cullin-1): involved in, IMP PMID:8681378
- lin-35 (Retinoblastoma-like protein homolog lin-35): involved in, IGI with cdc-14 PMID:15247923

Further genes annotated to more specific terms (39):
wee-1.1, eme-1, cki-1, lrr-1, tipn-1, fcd-2, Y43D4A.6, mre-11, zfyv-19, kin-33, tres-1, txt-2, him-17, nhr-67, spdl-1, cdk-1, chk-2, rod-1, sel-13, dpl-1, bub-3, wee-1.3, mog-2, hpr-17, fbf-1,
chk-1, san-1, kin-34, chkr-2, nabp-1, cye-1, cdt-2, bub-1, hpr-9, cdk-2, czw-1, zwl-1, knl-1, mus-81
